MGI Mammalian Phenotype Level 4 2024
Organism: Mus musculus
Source: Enrichr
Each entry lists genes associated with a phenotype.

Cebpb, Gys2, Mgam, Gbe1, Pitpna, Hmgb1, Phkb, Prkab2 (Decreased Glycogen Catabolism Rate MP:0002715)
Ercc1, Fanci, Angptl7, Bloc1s2, Crbn, Ifng, Dhfr (Decreased Granulocyte Monocyte Progenitor Cell Number MP:0013697)
Lmna, Scube3, Tlr2, Klk1, Stk39, Agtr2, Nkx2-5 (Decreased Heart Left Ventricle Weight MP:0003916)
Ryr2, Gja1, Pdlim3, Emd, Egfr, Nkx2-5 (Decreased Heart Right Ventricle Muscle Contractility MP:0031634)
Kitl, Rpl27a, Runx1, Ang, Phf19, Bmi1, Tnrc6a (Decreased Hematopoietic Cell Number MP:0011182)
Ms4a7, Stat1, Fas, Trim27, Fasl, Fah, Moap1, Tlr4 (Decreased Hepatocyte Apoptosis MP:0008891)
Itgb1, Hgs, Csnk2a1, Tmem67, Pak1ip1, Dyrk1a, Hsd17b7, Zfp423 (Decreased Hindbrain Size MP:0012263)
App, Usp14, Draxin, Shtn1, Cables1, Itpr3, Robo1, Trim67 (Decreased Hippocampal Commissure Size MP:0008222)
Nr4a3, Pou1f1, Csf1, Ctnna2, Stam, Trib2, Tuba1a, Clcn3 (Decreased Hippocampus Pyramidal Cell Number MP:0009971)
Pycard, Casp4, Nek7, Nlrp6, Peli2, Slc15a4 (Decreased Interleukin-18 Secretion MP:0008685)
Fermt1, Itgb1, Clic4, Itgb4, Tuft1, Dsg2 (Decreased Keratinocyte Adhesion MP:0030578)
Zeb1, Bmp4, Eya1, Dlx5, Chd7, Fgf10, Lrig3 (Decreased Lateral Semicircular Canal Size MP:0003162)
Cyth3, Ccdc92, Sar1b, Acsl6, Akr1b10, Ilrun (Decreased Lipogenesis MP:0020868)
Selenop, Ercc1, Pkd1, Hnf1a, Degs1, Fan1, Relb (Decreased Liver Function MP:0003325)
Tlr2, Prkce, Ccr6, HLA-G, Hmgxb4, Ticam1 (Decreased Macrophage Nitric Oxide Production MP:0011077)
Cdon, Csgalnact1, Eya1, Dlx5, Tmem107, Prickle1, Kcnj2 (Decreased Maxillary Shelf Size MP:0009897)
Tlr2, Neil3, Sarm1, CCL18, Ccr5, Trem2, Ptgdr (Decreased Microglial Cell Activation MP:0020449)
Arf4, Cacng8, Lgi1, Cadps, Slc17a6, Cacng2, Cacng4 (Decreased Miniature Excitatory Postsynaptic Current Amplitude MP:0014372)
Cdkn1a, Chek2, Mdm4, Pmaip1, Ip6k2, Trp53, Mdm2 (Decreased Mortality Induced By Ionizing Radiation MP:0003010)
Crkl, Twsg1, Ndst1, Fgf9, Satb2, Foxi3, Foxh1, Gata3 (Decreased Mouth Size MP:0009880)
Steap4, Tbc1d4, Ralgapa1, Sik2, Slc2a4, Prkab2 (Decreased Muscle Cell Glucose Uptake MP:0030022)
Eid1, Col1a1, Ptprt, Supt16, Vcp, Igf2bp1, Dnmt1 (Decreased Neuronal Stem Cell Self-Renewal MP:0012207)
Pdgfra, Cntf, Cxcr2, Olig2, Hoxb2, Igf1r, Slc17a5 (Decreased Oligodendrocyte Progenitor Number MP:0000954)
Irs1, Tnni2, Fzd9, Cthrc1, Runx3, Itln1 (Decreased Osteoblast Proliferation MP:0030439)
Cpa1, Hnf1a, Col5a3, E2f1, Agtr2, Slc2a2, Pdx1, Sik3 (Decreased Pancreas Weight MP:0009109)
Onecut1, Insm1, Sox9, Mnx1, Glis3, Neurod1 (Decreased Pancreatic Delta Cell Number MP:0009181)
Bloc1s6, Rab27a, Ap3d1, Dtnbp1, Rab27b, Tmem163 (Decreased Platelet Dense Granule Number MP:0020432)
Zeb1, Efnb2, Eya1, Chd7, Lrig3, Hmx3 (Decreased Posterior Semicircular Canal Size MP:0003164)
Ar, Ghr, Nog, Plag1, Hsd17b3, Prl (Decreased Prostate Gland Ventral Lobe Weight MP:0031362)
Sh3pxd2b, Ccny, G0s2, Tnks, Sik3, Adipor2, Bscl2 (Decreased Renal Fat Pad Weight MP:0009303)
Smad3, Dapk1, Wdr83, Parp1, Nox4, Sostdc1, Thbs1 (Decreased Renal Tubule Apoptosis MP:0011372)
Brs3, Pomc, Il1r1, Hrh3, Npy2r, Lepr (Decreased Response To Leptin MP:0014441)
Rb1, ZNF274, Ddit4, Fos, Tgfbi, Plat (Decreased Retina Apoptosis MP:0030006)
Creb3, Serpine1, Ucp3, Plin5, Ptpn11, INS, Cdkal1 (Decreased Skeletal Muscle Triglyceride Level MP:0031414)
Mex3a, Slc24a3, Thra, Bcl2, Hr, Brca1, Slc6a4, Ap1m2 (Decreased Small Intestinal Villus Height MP:0014082)
Abcc4, Akap13, Prkcz, Rras2, Tcirg1, Stk4 (Decreased Spleen B Cell Follicle Size MP:0014348)
Ncoa3, Bcl2l11, Klf13, Eef1e1, Mlf1, Mtor, Steap3, Trp53 (Decreased Splenocyte Apoptosis MP:0009341)
Cbarp, Caskin1, Dlg4, Hnrnph2, Gnpat, Pcsk1n, Tardbp, Shank3 (Decreased Stereotypic Behavior MP:0003908)
Lmx1b, Tal2, En1, Otx1, Dyrk1a, Pdzd8 (Decreased Superior Colliculus Size MP:0002892)
Tlr2, Khsrp, Usp49, TNFRSF10A, Ccdc50, Cd200r1, Jchain (Decreased Susceptibility To Herpesvirales Infection Induced Morbidity/Mortality MP:0031025)
